GO term: camera-type eye photoreceptor cell differentiation
Species: Mus musculus
Database: Gene Ontology annotations
Description: The process in which a relatively unspecialized cell acquires the specialized features of a photoreceptor cell in a camera-type eye.
Identifier: GO:0060219
Parent terms: is a eye photoreceptor cell differentiation; part of neural retina development; part of retina morphogenesis in camera-type eye
Child terms with annotated genes: retinal cone cell differentiation (18); camera-type eye photoreceptor cell fate commitment (2); retinal rod cell differentiation (22)
Aspect: biological process
Evidence codes: IBA biological aspect of ancestor; IDA direct assay; IMP mutant phenotype; ISO sequence orthology; ISS sequence or structural similarity

Genes annotated directly (6):
- Dscam (DS cell adhesion molecule): involved in, ISS
- Rom1 (rod outer segment membrane protein 1): acts upstream of or within, IMP PMID:20300562
- Slc4a7 (solute carrier family 4, sodium bicarbonate cotransporter, member 7): acts upstream of or within, IMP PMID:12808454
- Sdk2 (sidekick cell adhesion molecule 2): involved in, IDA PMID:26287463
- Prom1 (prominin 1): involved in, IMP PMID:19228982; IBA; ISO
- Ttc8 (tetratricopeptide repeat domain 8): acts upstream of or within, IMP PMID:21646512

Further genes annotated to more specific terms (35):
- Ahi1 (Abelson helper integration site 1)
- Alms1 (ALMS1, centrosome and basal body associated)
- Bbs10 (Bardet-Biedl syndrome 10)
- Bbs4 (Bardet-Biedl syndrome 4)
- Bhlhe23 (basic helix-loop-helix family, member e23)
- Cabp4 (calcium binding protein 4)
- Casz1 (castor zinc finger 1)
- Ccdc66 (coiled-coil domain containing 66)
- Cfh (complement component factor h)
- Cnga3 (cyclic nucleotide gated channel alpha 3)
- Crb2 (crumbs family member 2)
- Dio3 (deiodinase, iodothyronine type III)
- Gnat1 (G protein subunit alpha transducin 1)
- Gnat2 (G protein subunit alpha transducin 2)
- Hcn1 (hyperpolarization activated cyclic nucleotide gated potassium channel 1)
- Ihh (Indian hedgehog)
- Mir124a-1 (microRNA 124a-1)
- Mir124a-2 (microRNA 124a-2)
- Mir182 (microRNA 182)
- Mir183 (microRNA 183)
- Mir96 (microRNA 96)
- Naglu (alpha-N-acetylglucosaminidase (Sanfilippo disease IIIB))
- Ndp (Norrie disease (pseudoglioma) (human))
- Nrl (neural retina leucine zipper gene)
- Ntrk2 (neurotrophic tyrosine kinase, receptor, type 2)
- Pde6c (phosphodiesterase 6C, cGMP specific, cone, alpha prime)
- Ptn (pleiotrophin)
- Rorb (RAR-related orphan receptor beta)
- Rp1 (retinitis pigmentosa 1 (human))
- Samd11 (sterile alpha motif domain containing 11)
- Samd7 (sterile alpha motif domain containing 7)
- Sox8 (SRY (sex determining region Y)-box 8)
- Sox9 (SRY (sex determining region Y)-box 9)
- Thy1 (thymus cell antigen 1, theta)
- Trpm1 (transient receptor potential cation channel, subfamily M, member 1)
